microRNA set: Golgi trans cisterna (GO:0000138)
Species: Homo sapiens
Database: miEAA, GO Annotations indirect mature

microRNAs (281):
hsa-let-7a-3p, hsa-let-7b-3p, hsa-let-7f-1-3p, hsa-miR-1-3p, hsa-miR-103a-3p, hsa-miR-106a-5p, hsa-miR-106b-5p, hsa-miR-107, hsa-miR-1184, hsa-miR-1200, hsa-miR-1205, hsa-miR-1207-5p, hsa-miR-122-5p, hsa-miR-1225-3p, hsa-miR-1226-5p, hsa-miR-1233-3p, hsa-miR-124-3p, hsa-miR-125a-3p, hsa-miR-125a-5p, hsa-miR-125b-1-3p, hsa-miR-125b-5p, hsa-miR-1260a, hsa-miR-1260b, hsa-miR-1271-3p, hsa-miR-128-3p,
hsa-miR-1301-3p, hsa-miR-130b-3p, hsa-miR-133a-3p, hsa-miR-142-3p, hsa-miR-149-3p, hsa-miR-149-5p, hsa-miR-155-5p, hsa-miR-15a-5p, hsa-miR-15b-5p, hsa-miR-16-5p, hsa-miR-17-3p, hsa-miR-17-5p, hsa-miR-181c-5p, hsa-miR-1827, hsa-miR-183-5p, hsa-miR-185-5p, hsa-miR-186-3p, hsa-miR-188-3p, hsa-miR-188-5p, hsa-miR-18a-5p, hsa-miR-1909-3p, hsa-miR-1914-3p, hsa-miR-195-5p, hsa-miR-196a-5p, hsa-miR-196b-5p,
hsa-miR-19a-3p, hsa-miR-19a-5p, hsa-miR-19b-1-5p, hsa-miR-19b-2-5p, hsa-miR-19b-3p, hsa-miR-2054, hsa-miR-20a-5p, hsa-miR-20b-5p, hsa-miR-224-3p, hsa-miR-27a-3p, hsa-miR-27b-3p, hsa-miR-28-5p, hsa-miR-296-5p, hsa-miR-300, hsa-miR-302b-5p, hsa-miR-302d-5p, hsa-miR-3064-5p, hsa-miR-30a-5p, hsa-miR-30b-5p, hsa-miR-30c-5p, hsa-miR-30d-5p, hsa-miR-30e-5p, hsa-miR-3116, hsa-miR-3121-5p, hsa-miR-3125,
hsa-miR-3127-3p, hsa-miR-3139, hsa-miR-3140-5p, hsa-miR-3156-3p, hsa-miR-3158-5p, hsa-miR-3173-3p, hsa-miR-3189-3p, hsa-miR-3197, hsa-miR-32-3p, hsa-miR-320a-3p, hsa-miR-320b, hsa-miR-320c, hsa-miR-320d, hsa-miR-323a-5p, hsa-miR-331-3p, hsa-miR-335-5p, hsa-miR-33a-5p, hsa-miR-340-5p, hsa-miR-345-3p, hsa-miR-34a-5p, hsa-miR-3621, hsa-miR-3622a-3p, hsa-miR-3622b-3p, hsa-miR-3648, hsa-miR-3679-3p,
hsa-miR-3680-3p, hsa-miR-378a-5p, hsa-miR-379-3p, hsa-miR-380-3p, hsa-miR-381-3p, hsa-miR-383-5p, hsa-miR-3916, hsa-miR-3924, hsa-miR-3926, hsa-miR-3927-3p, hsa-miR-3929, hsa-miR-3974, hsa-miR-411-3p, hsa-miR-424-5p, hsa-miR-4252, hsa-miR-4257, hsa-miR-4280, hsa-miR-4281, hsa-miR-4299, hsa-miR-4306, hsa-miR-4312, hsa-miR-4319, hsa-miR-4325, hsa-miR-4328, hsa-miR-433-3p,
hsa-miR-4330, hsa-miR-4429, hsa-miR-4433a-3p, hsa-miR-4438, hsa-miR-4446-5p, hsa-miR-4476, hsa-miR-4477a, hsa-miR-4478, hsa-miR-4490, hsa-miR-4495, hsa-miR-450b-5p, hsa-miR-4511, hsa-miR-4517, hsa-miR-4533, hsa-miR-455-5p, hsa-miR-4641, hsa-miR-4649-3p, hsa-miR-4651, hsa-miR-4663, hsa-miR-4666a-3p, hsa-miR-4668-5p, hsa-miR-4680-3p, hsa-miR-4687-3p, hsa-miR-4698, hsa-miR-4706,
hsa-miR-4711-5p, hsa-miR-4712-3p, hsa-miR-4722-5p, hsa-miR-4726-3p, hsa-miR-4728-5p, hsa-miR-4732-3p, hsa-miR-4733-5p, hsa-miR-4749-5p, hsa-miR-4763-3p, hsa-miR-4768-3p, hsa-miR-4775, hsa-miR-4786-5p, hsa-miR-484, hsa-miR-485-5p, hsa-miR-490-3p, hsa-miR-495-3p, hsa-miR-497-5p, hsa-miR-5047, hsa-miR-507, hsa-miR-5094, hsa-miR-511-3p, hsa-miR-5189-3p, hsa-miR-5194, hsa-miR-519a-3p, hsa-miR-519b-3p,
hsa-miR-519c-3p, hsa-miR-519d-3p, hsa-miR-520d-5p, hsa-miR-522-3p, hsa-miR-524-5p, hsa-miR-526b-3p, hsa-miR-544b, hsa-miR-545-3p, hsa-miR-548az-5p, hsa-miR-548m, hsa-miR-548s, hsa-miR-548t-5p, hsa-miR-550a-3-5p, hsa-miR-550a-5p, hsa-miR-550b-2-5p, hsa-miR-551b-5p, hsa-miR-557, hsa-miR-5580-3p, hsa-miR-5582-5p, hsa-miR-5688, hsa-miR-582-3p, hsa-miR-583, hsa-miR-584-3p, hsa-miR-591, hsa-miR-598-3p,
hsa-miR-605-5p, hsa-miR-6073, hsa-miR-608, hsa-miR-6081, hsa-miR-610, hsa-miR-6124, hsa-miR-6134, hsa-miR-615-3p, hsa-miR-616-3p, hsa-miR-626, hsa-miR-635, hsa-miR-6504-5p, hsa-miR-6516-3p, hsa-miR-6516-5p, hsa-miR-652-3p, hsa-miR-656-5p, hsa-miR-661, hsa-miR-663b, hsa-miR-665, hsa-miR-670-5p, hsa-miR-6722-3p, hsa-miR-6724-5p, hsa-miR-6734-5p, hsa-miR-6738-3p, hsa-miR-6738-5p,
hsa-miR-6746-5p, hsa-miR-6756-3p, hsa-miR-6761-5p, hsa-miR-6771-5p, hsa-miR-6773-5p, hsa-miR-6774-5p, hsa-miR-6777-5p, hsa-miR-6782-5p, hsa-miR-6785-5p, hsa-miR-6801-3p, hsa-miR-6807-5p, hsa-miR-6808-5p, hsa-miR-6810-3p, hsa-miR-6825-5p, hsa-miR-6826-3p, hsa-miR-6831-5p, hsa-miR-6834-5p, hsa-miR-6838-5p, hsa-miR-6843-3p, hsa-miR-6847-5p, hsa-miR-6848-3p, hsa-miR-6859-5p, hsa-miR-6866-3p, hsa-miR-6876-3p, hsa-miR-6876-5p,
hsa-miR-6883-5p, hsa-miR-6884-3p, hsa-miR-6884-5p, hsa-miR-6885-3p, hsa-miR-6889-3p, hsa-miR-6889-5p, hsa-miR-6891-5p, hsa-miR-6893-5p, hsa-miR-7-1-3p, hsa-miR-7-2-3p, hsa-miR-708-5p, hsa-miR-7112-3p, hsa-miR-7151-3p, hsa-miR-7156-3p, hsa-miR-7160-5p, hsa-miR-7162-3p, hsa-miR-744-5p, hsa-miR-766-5p, hsa-miR-7852-3p, hsa-miR-7974, hsa-miR-8062, hsa-miR-8063, hsa-miR-8077, hsa-miR-873-5p, hsa-miR-874-5p,
hsa-miR-876-3p, hsa-miR-93-3p, hsa-miR-93-5p, hsa-miR-940, hsa-miR-98-3p, hsa-miR-98-5p
